PMC6308911-mmc1.xlsx-ChEA IR IGH NGH-Unnamed 37 INSR
Homo sapiens, Enrichr library Rummagene kinases

Study: PMC6308911
Set type: gene sets mined from supplementary tables of open-access papers
Resource: https://rummagene.com/

Genes (27):
ACAN, AKAP9, BCL2L1, CD1D, CD302, DAB1, EZR, F3, GPC1, IGF2BP3, MAF, MET, MMP17, OLFM2, OSTN, RBMS3, SFRP2, SMPDL3A, SNRPE, TCF4, TGFBR1, TLR3, TNFRSF10A, TNFRSF10B, TNFRSF10C,
TNFRSF10D, ZNF704
